plus-end kinesin complex
Candidozyma auris, Gene Ontology annotations

Any complex that includes a dimer of molecules from the kinesin superfamily and any associated proteins, and moves towards the plus end of a microtubule.

Identifier: GO:0005873
Parent terms: is a kinesin complex
Aspect: cellular component
Evidence codes: IEA electronic annotation

Genes annotated directly (1):
- B9J08_004970: part of, IEA
